Organism: Homo sapiens
Source: ChEA3 tissue library, prostate
Content: genes co-expressed with the factor in samples of this tissue

Co-expressed genes (300):
HIC1, ADCY5, BOC, TNS1, IRAG1, MYO15B, ADGRA2, ARHGEF17, ADAM33, NXPH3, ELN, PDGFRB, LRP1, LTBP4, TNS2, DAAM2, FAIM2, FBLN1, NFASC, ACACB, MAP1A, TRANK1, TAGLN, CBX7, ZBTB4,
SETBP1, LIMS2, DENND2B, PODN, CACNA1C, CLIP3, MYOCD, COL14A1, CSRP1, SVIL, CRISPLD2, SORBS1, RASL12, A2M, PTGIS, CRY2, SPEG, KANK2, RBPMS, MYH11, ITGA11, COL4A4, ITGA7, MYLK, FBN1,
SYNE1, SMTN, COL16A1, IL10RA, MYO1F, LDB3, CACNA1H, AOC3, EMILIN1, PIP5K1C, DACT1, ACTA2, ARHGEF40, WFDC1, PCDH10, CIITA, PHLDB1, STARD9, SNED1, RIN3, PNMA8B, FMNL3, TIMP3, KIAA1755, JPH4,
PKD1, PPP1R12B, ACCS, KSR1, SLC27A1, SSC5D, CNN1, C1S, VSTM4, ADCY4, IGSF9B, SLC12A4, AKNA, LCAT, PIEZO2, MLLT6, LARGE1, MMP2, TIMP2, ITIH5, CGNL1, NLRP1, LTBP3, FBLN5, COL15A1,
TCF21, ACAP1, SLC8A1, MEIS1, LDLRAD4, PLEKHO2, KMT2D, WDFY4, ZCCHC24, ITPKB, TNRC6C, PYGM, SMG6, GSN, TSPAN18, COL4A3, PARVA, ACTG2, ZNF516, SHANK3, DCHS1, FOXF1, CRTC3, TMEM63A, GAS7,
CREBBP, JPH2, POU6F1, SYNPO2, TTLL3, ADAMTS10, PRDM11, COL4A2, NCOR2, COL27A1, ZSCAN18, MATN2, TNXB, FOS, EZH1, NHSL2, MASP1, SLIT3, NID2, ZNF469, IL16, ATP1B2, PER1, PRRT2, GGT5,
STAT5B, SGSM2, KCNMB1, RBFOX3, PALM, ITGA9, MBD6, PCSK7, ISLR, ANGPTL2, TGFB1I1, NKD1, INSR, TPSB2, MGRN1, ADAMTSL2, OBSCN, GPRASP1, STAT6, KLHL29, SYNPO, ZZEF1, TPCN2, TSHZ3, TEP1,
PLIN4, DMPK, CMKLR1, ALDH1A2, NCKAP5L, TSPOAP1, DOCK6, TPM1, CSDC2, HSPB6, NLGN3, LMF1, PKD1P6, PRELP, PLXDC1, ITGAX, PDZRN3, FAM107A, NFIC, ZBTB47, THSD4, SOD3, ATG16L2, EEF2K, NFATC4,
SETD1B, GTF2IRD2B, FLCN, CBFA2T3, PLPP3, AEBP1, ABCA8, SNRNP70, MRGPRF, MLXIP, FGFR1, NR4A1, ASB2, EVC, HIF3A, TRAPPC12, RNF112, CCDC80, AKAP13, PLEKHG2, MEF2D, FAT4, PDLIM7, LENG8, PPP1R12C,
RASD2, TCF4, KLF2, LAMA4, ADD1, RPL7L1P9, PALLD, GABBR1, PNPLA7, COL1A1, PRKCB, NISCH, CD93, CUX2, JAM3, DIP2C, TRIM56, TNRC18, TACC2, EBF4, ITGA1, NLRC5, IGFBP4, ROR2, GALNT16,
HDAC4, VAMP1, MAN2C1, MNT, SH3PXD2A, ENG, DACH1, TUBGCP6, TBX2, SIDT2, TOM1L2, JAM2, COL4A1, FBXL7, HLF, MAU2, TEAD3, FBXW4, GLI1, FILIP1L, MAP6, HEPH, RASSF2, EDNRA, MSRB3,
SOCS3, LRRC32, PPP1R13B, DGLUCY, NEIL1, FOXP4, C1R, SPARCL1, P2RX1, DNHD1, TPM2, CTIF, SDK2, PDZRN4, UBAP1L, IGFBP5, MXRA5, EP400, MYL9, FRMD4A, NUTM2D, SERPING1, KANK1, ESR1, TGFB3

Transcription factor: ZNF423 (zinc finger protein 423)
